Set: PMC9653437-41467 2022 34687 MOESM5 ESM.xlsx-input Down-N 1013 Genes Decreased With LT P 0 05 Both 235D Enteroids And Caco-2 Cells
Species: Homo sapiens
Database: Enrichr library Rummagene signatures
Study: PMC9653437
Set type: gene sets mined from supplementary tables of open-access papers
Resource: https://rummagene.com/

Labelled down (1013):
CCL23 MOV10 RNF185 UQCRQ CASK PNPLA1 PIGB LACC1 NUDT2 GUCY2C ME2 SEPHS2 IFIT1 AGPAT3 TMEM253 OTC MSRB1 LRRC37A3 PKP2 SMC3 IFIT3 SP110 NDUFS1 PRDM4 USP16
ANKRD49 ADGRG7 SLC5A1 B4GALT6 ENPP5 GNPDA2 NHERF1 ZNF722 SLC17A3 OCIAD1 ZSWIM1 PDCD10 FABP6 NIPSNAP1 JUN IDH1 DNAJC22 HAVCR1 SLC17A4 CAPN13 RPS27A LRRC58 EXOC6 CA1 HLTF
MUC3B LMO4 GFER CYFIP2 SGK1 ALPK1 FZD5 CHP2 NAT2 ACOT7 PCYT1A HADH KHK CCDC121 CDK20 TLR3 GABPB2 RIGI SLC11A2 RAD51B TCTN3 TXN2 CIART ELAPOR2 REEP6
ACO2 SDHD ATP6V0E1 CDC14A PPP1R3B PPCS EZR PGRMC2 CD36 MOSPD1 UQCR10 CIRBP COX15 CCDC152 SLC5A12 DNAJC19 QPRT MYRFL ENSA APOL2 SETBP1 MCUR1 BORCS7 SGK2 CASP8
NDUFB4 RAB37 ARL14EP LEAP2 NUDT7 PLD1 PPIP5K1 ENO1 CACHD1 COX7A2P2 PHRF1 IFT46 NR5A2 MS4A8 RAP1A RCAN1 PHPT1 GYG1 EXOC1 COX7B ABCG2 RPL34 DGAT2 SLC40A1 NREP
SLC30A1 XRN1 LDAH IFI27L1 LGI4 NPAS2 CTIF HINFP LIPC ZNF436 FOXN3 NCEH1 UGCG RBM47 GUCA2A ACSS1 RAP2B IFNGR2 SHLD2 TRPV1 SMYD4 MIA2 ANKRD55 ATF7IP2 PFN2
PRR13 MRPL40 LPXN UBA5 MMADHC SMIM7 CA3 SLC47A2 PHOSPHO2 SCRN3 GPR37L1 ALDH9A1 ANKS4B CASP4 PHKB PDZK1IP1 OPTN CUBN FAM168A PCDH7 USP30 SACK1F SERTAD2 RTCA IFIH1
NAT1 CYP2C18 SUCO GLS GSTA3 COMMD2 ADAMTSL5 MED18 DMXL2 SGMS1 STIM1 GSTA2 AMZ2 CEP350 CASP6 CALR TTC22 TLE3 TLR2 SLC30A4 SNX30 AFG1L BLNK FBXO8 NCOA1
H1-0 MAX TRIM32 GABRA2 SERPINB9 WASHC2A ATP5MK ST13P5 SLC8A1 RPL31 AIG1 CENPC AQP11 STX17 CPT1A TDP2 SNX27 DHDH BNIP3 BBX DNPEP NAAA POFUT1 DHRS11 RFLNB
BLOC1S2 WASHC5 PI4K2A MTCH2 STK17B MMP20 IFI27 DHFR2 SYAP1 ECI2 DNMT3A ABRACL N4BP2L2 AMOTL2 ARHGAP18 PLA2G4E DENND5B AQP12A CALM2 DBI ELOVL3 PDGFC ITSN2 IFIT1B COX5B
LYPLAL1 RPS28 CCL15 MINPP1 TFEC FMR1 SLC25A20 LAMTOR4 CKMT1A COPZ1 RUNDC3B KRABD5 ZG16 TAP2 SPOP RNF7 MXI1 DYRK2 HMOX1 METTL27 PAG1 ASPA LRRC23 RELL1 SLC5A11
MACIR EFR3A CNTRL RPL11 SNX3 POLE4 ANKMY2 NSL1 CTAGE4 EEF1B2 ALDH1A1 RGL1 ATP5ME COQ5 BTN2A2 PFKFB4 EXOC4 GIT2 LY75-CD302 LRRC75A GLTP SLC26A2 APOBEC3H SLCO4C1 RNF19A
TRIP12 TPRKB CHMP3 BDH2 ATP5MGL EEF2K ALPK2 BNIP5 GPD1 NBDY CDS1 COX8A GSTA1 GATM PI4K2B EXOC6B MOSPD2 SMAD3 GSTA5 ZNF558 CCDC122 CEP43 PDZK1 PLIN2 RAB29
SMIM8 LGALSL GBP2 P2RY1 SRGAP2 AK4P3 CLIC5 MGMT IKBKE MYO1B CISD1 INPP5J BTBD9 AK4 IRF8 MDH1 ACY1 FNIP1 CPPED1 BLTP3B ANKRD40CL FAM204A SULT2A1 KDM3A CTAGE15
TSPAN7 PLS1 CAPN11 NHLRC3 CYP27A1 FMO1 CBR1 LCORL COMMD6 ATP5F1A TMEM18 LANCL1 CNOT11 COX7C NDUFS4 WDR20 IRF1 UGP2 HNF4G LRRC37A2 ATP5MG PPP1R3E SPATA6 CCL20 SLC38A6
MPND ZNF292 N4BP2L1 APOL1 VSNL1 SYNRG DNPH1 CFAP36 BTN2A3P WDSUB1 MTMR2 UBL5 METTL14 SRBD1 CBX6 FAM228B SP100 ARL5A SPATS2L CRYZL1 SLC25A40 HLA-DMA TMBIM4 ATPAF1 PARM1
EPS8 CTAGE9 RRAGC ZDHHC6 USP2 BRK1 ELAC1 NDUFB1 PCK2 TSPYL1 IYD SELENOP FAM111A PGAM1 GLMP MRPS14 RTN4 EIF2S3B RFC5 TIAL1 MRPL33 NSMCE1 DNASE1 RRAGD HSDL2
AGBL2 RTF2 TMCO1 APH1B TOMM7 PANX1 ZNF735 TAP1 ALDOC DDIT3 CISD2 CAMK2N1 XYLB SLC6A4 TCEAL9 OSBPL1A UBE2Q1 EHBP1 RNF121 HSPB3 RPS12 HIGD2A GTF2H1 ALDH6A1 NDUFC1
CNKSR3 B4GALT5 CWC15 CCDC167 ST13 THRB ATP6V1C1 SPPL3 ZSWIM8 C8orf44-SGK3 TMEM98 AQP12B HDDC2 OXA1L RPS27 AGFG1 ABCB1 ATP6V1B2 WDR31 WASHC4 MIX23 XDH STC1 ORC3 ANKRD29
ASAH2 AMOTL1 CDK19 TMEM256 PTPRE MYLK GPR160 TSPAN31 WDR19 CYP1A1 COX7A2 TINAG MUC3A DZIP3 PIP5K1B RCOR3 RBMS2 PHLPP2 TLCD2 HMGCS2 OLA1 VPS26C ABAT NDUFA1 GBP1
FMO4 PVR PGAM4 SYTL3 GRAMD2B PIPOX ACADM SLC7A7 STRADB POLR2H GCNT4 CYP2C9 CHIC1 FLVCR2 YAE1 ABCC2 RPS29 GMCL2 ZNF506 MAF NDC80 COX6A1 TNFAIP3 BABAM2 MARVELD2
SELENOI SYNJ2BP DUSP5 RNF20 ABCB7 HSD3B2 RARS2 TEP1 DECR1 ACTR6 TAOK3 MED7 STX3 CAP2 PPARA PGAP2 HAX1 IFI27L2 MERTK APOL6 MTA3 HIBCH GMCL1 SLC17A1 DBP
AP3S1 ARV1 GDA SMLR1 ATP6V1D STK36 GRK3 RAB38 PMFBP1 ETFRF1 RPL22 PCSK5 ELOVL7 LRG1 PRDX3 ARPC3 ATP1A1 ATP5MC2 EPPK1 PIGM OGG1 FYCO1 SUMO1 PPM1A LAPTM4A
LRIG2 INSR LRRC37A DTX3L AFP TRMO MAOB MARVELD3 COL4A2 IFIT2 TMCC1 PPIP5K2 SPTLC3 NAMPT NFU1 NDUFB7 RAB19 DNASE1L3 LRRC40 APOBEC3G PSME1 KLHL12 SVBP ACOX2 WDFY3
CASP5 ISX LASP1 ACTG1 TMEM126A PANK1 APOBEC3B POLQ CDKAL1 RBKS IFNAR2 PHGR1 TMEM69 RNF115 UGT8 NUDT12 PLCB3 GORAB MYH14 SULT1A2 ADPRM FAM47E FAAH PRUNE2 FTL
SMPD3 AFDN CREB3L3 PDE6A LHFPL2 ACTB YES1 CYP3A5 KBTBD4 LARGE1 SLC7A9 APOBEC3D TRAPPC2L APOOL MICOS13 RTP4 SLC51B MAOA DST GALT CDKN2C JKAMP BIRC3 ENPP4 CCL28
SLC47A1 USP40 ARPIN RALGPS1 RPL35A ZNF486 NAA38 R3HDM2 FAM47E-STBD1 TMEM141 C3 APOBEC3F SULT1A4 MED28 PHYKPL PHEX ARL15 TMEM116 UBE2B PLA2G12B RABL3 ESPN CKMT1B IGBP1 GIPC2
COX7A2L SMYD3 RBM39 DUSP19 RPAP2 RGS3 ANXA9 ACSF2 ZC2HC1C CATSPER2 ZFAND3 FABP2 BBS9 RNF181 RAB8B ERBIN RPS25 ELOB SECTM1 NDUFB3 NR1H4 B4GALNT2 RMND1 PEBP1 PDCD4
TCTN2 BTBD8 RBIS CHDH SHOC2 ADAR TMEM171 KLHL31 GRB10 SNX12 PEPD RBM4B EPHX2 RPS27L ATP5MC3 ZBTB3 CTDSPL2 TCEAL8 TLK1 SAT2 AKR1B10 POU2AF3 ATF6B CYP4V2 LRRC1
SMDT1 DR1 ANKRD31 TRIM63 VPS41 KIF13B HPF1 ACVR2A DAPK2 CD2AP CYP2C19 MBOAT1 SLC15A1 SMAP2 IGSF23 MLLT3 SIPA1L3 P2RX4 ANP32E APOM CDCA3 PLOD2 GAREM1 IDNK FXYD3
LIPT1 TM4SF20 PDLIM2 PTEN HNF1B ECM2 RNF213 FAAP24 TMEM220 CHKA PEX3 TMPRSS3 GBP3 IFT88 GCNT2 SLC3A1 ZNF827 SUCLG1 NAT8B CTAGE8 ATP5IF1 SLC28A1 MORN4 TGM2 ENTPD7
RNF5 TRAK2 MTFR1L ABRAXAS1 CHPT1 HACE1 CTDSP2 AGPAT1 DAB1 SHPK LRRCC1 SULT1A1 UACA CCNL1 LIMA1 UFC1 DHFR CFAP68 FLVCR1 IQGAP2 CCDC32 GTF2H5 PAX8 LRRK1 HAVCR2
ZNF679 CAMTA1 DCPH1 G6PC1 CYP4F3 CTAGE6 HSD3B1 ZSCAN26 LGALS2 COQ10A UBE2L6 UBTD2 VPS35 ZFP91 TBX10 LY75 NR1I3 MUC13 TMCO4 FAM114A2 APOC3 ALG6 TSPYL6 SLC28A2 ADCY9
PPCDC PBLD MORN2 COMMD3 AK2 PIAS2 SGK3 TUBAL3 CEP162 MGAM DPCD SEC31A IFNGR1 BAIAP2L2 FGF12 COMMD9 LRRC19 ZNF557 HEXD RNF103-CHMP3 CDS2 SORBS1 RPS13 SCAPER AQP3
RPL37 RNF149 CD244 PALS1 PDE8A SULT1A3 SLC5A9 TBCA MYL9 EPB41L4B HMGCL SOX6 BPHL UNC93A SWI5 HMCN2 CREB5 TPI1 CCDC51 DERA DAB2 TMEM92 SLC16A10 EIF2S3 NRIP1
SPG21 DNAH11 HAAO SKA2 NEDD4 ENTPD5 PAFAH2 H1-10 SLC23A1 PRDM5 CYP2B6 SLC35F6 TRIM14 INO80D SYS1 SLC37A4 SLC25A5 FUNDC1 MBD5 TPRN GATB ZNF608 SPAG9 TRAPPC1 RND3
RXRA AAK1 MGST3 NR3C2 FOXD1 HERC6 PDZK1P1 FGGY RNF207 PDK1 MPI MOGAT2 GALM ACAD10 WSB2 PREPL ZFYVE26 EDF1 TTC27 LZIC CTAGE1 TRIM2 GABARAP CA13 MRPS33
BTN2A1 PRLR WASHC2C GCNT1 DEGS1 MAP3K13 NEURL3 FUOM ACE2 HOOK1 RPL24 DDC MYLIP RBP2 KIF3B VAMP5 MAP3K1 CYP2U1 PMP22 MYO1A ANXA4 CLRN3 LRPPRC HIGD2B PSMB8
SLC60A1 CHCHD5 OMA1 APOBEC1 AKR1B15 KLHL5 PAK1 ATP6V1E1 LAMTOR1 A1CF PDZD11 WDR54 DIPK2A MS4A10 PTRHD1 IGBP1C GLB1L PIK3R1 SDHB TMEM37 RPL19 RNFT1 LRRC37B ST13P4 RIBC1
NFRKB CYP2J2 MGAT4A CIRSR SLC19A3 GLRX SUSD6 STAB2 GNA11 ELF1 CCNG1 ACADSB GSTK1 NAT8 DCLRE1A OIT3 CHURC1 DDAH1 MICAL3 SLC36A1 MTIF2 ANKRD12 TMEM144 SNX24 NABP1
EGFR IL6ST PRDX2 NHSL1 MRO LIN54 MCCC1 LGALS4 HFE FLCN STX7 NDUFB5 TNFSF10
